Organism: Macaca mulatta
Source: Gene Ontology annotations
Aspect: biological process
Evidence codes: IEA electronic annotation

Genes annotated directly (2):
- MEPCE (methylphosphate capping enzyme): involved in, IEA
- LARP7 (La ribonucleoprotein 7, transcriptional regulator): involved in, IEA

GO term: positive regulation of protein localization to Cajal body
Any process that activates or increases the frequency, rate or extent of protein localization to Cajal body.
Identifier: GO:1904871
Synonyms: positive regulation of protein localisation in Cajal body; positive regulation of protein localisation to Cajal body; positive regulation of protein localization in Cajal body; up regulation of protein localisation in Cajal body; up regulation of protein localisation to Cajal body; up regulation of protein localization in Cajal body
Parent terms: is a positive regulation of protein localization to nucleus; is a regulation of protein localization to Cajal body
Regulates: positively regulates protein localization to Cajal body
